nucleobase-containing compound metabolic process
Candida parapsilosis CDC317, Gene Ontology annotations

Any cellular metabolic process involving nucleobases, nucleosides, nucleotides and nucleic acids.

Identifier: GO:0006139
Synonyms: cellular nucleobase, nucleoside, nucleotide and nucleic acid metabolic process; cellular nucleobase, nucleoside, nucleotide and nucleic acid metabolism; nucleobase, nucleoside, nucleotide and nucleic acid metabolism
Parent terms: is a primary metabolic process
Child terms with annotated genes: nucleobase-containing compound biosynthetic process (287); nucleobase-containing compound catabolic process (31); nucleobase-containing small molecule metabolic process (81); nucleic acid metabolic process (436)
Aspect: biological process
Further genes annotated only to more specific terms: 511
Evidence codes: IEA electronic annotation

Genes annotated directly: acts upstream of or within, IEA (8):
RAD3, SPT6, CPAR2_213880, PNP1, ADK1, RRP6, CPAR2_300080, RAT1
